Organism: Mus musculus (genes given as human orthologs)
Source: Harmonizome
observed phenotypes of transgenic mice collected from mouse phenotyping studies

BTK, CCDC171, CD40LG, TNFRSF13C, ZNF318 (decreased igd level; less than normal immunoglobulin class D level (Mammalian Phenotype Ontology, MP_0002491))
IFT27, PHC1, VEGFA (pulmonary trunk hypoplasia; underdevelopment or reduced size of the region of the pulmonary artery that arises from the right ventricle to the division of the right and left pulmonary artery, usually due to reduced cell number (Mammalian Phenotype Ontology, MP_0010458))
IRF6, TGM3 (delayed skin barrier formation; slowed progression in the establishment of the ability of the skin to regulate water loss (Mammalian Phenotype Ontology, MP_0009441))
CCKBR, SLC40A1, UMOD (decreased circulating transferrin level; reduced concentration in the blood of a plasma protein that reversibly binds and transports iron and other metal ions through the blood to the liver, spleen and bone marrow (Mammalian Phenotype Ontology, MP_0011894))
BCL2 (abnormal l3 dorsal root ganglion morphology; any structural anomaly of the group of nerve cell bodies located on the dorsal spinal roots within the vertebral column at the level of the third lumbar vertebra (Mammalian Phenotype Ontology, MP_0006405))
KCNQ1, POU4F3, SRRM4 (absent vestibular hair cell stereocilia; complete absence of the nonmotile, actin-filled specialized microvilli (stereocilia) which are normally arrayed on vestibular hair cells in a staircase-like pattern (Mammalian Phenotype Ontology, MP_0004518))
AKT2, ESR1, SGPL1, WWOX (abnormal thecal cell number; abnormal numbers of cells in the sheath of stroma surrounding a secondary ovarian follicle (Mammalian Phenotype Ontology, MP_0009369))
TUSC2 (abnormal interleukin-15 secretion; anomaly in the production or release of a cytokine that stimulates the proliferation of T-cells and can induce proliferation and differentiation of B-cells; interleukin-15 shares biological activities with interleukin-2 (Mammalian Phenotype Ontology, MP_0008674))
RUNX2, TGFB2 (absent occipital bone; absence of the bone at the lower, posterior part of the skull (Mammalian Phenotype Ontology, MP_0004440))
HOXA11, LHCGR (vas deferens hypoplasia; underdevelopment or reduced size of the vas deferens, usually due to a reduced number of cells (Mammalian Phenotype Ontology, MP_0009214))
FLRT2, RXRA, XIRP2, ZFPM2 (ventricular myocardium compact layer hypoplasia; underdevelopment or reduced size, usually due to a reduced number of cells, of the ventricular portion of the outer, dense layer of the myocardium (Mammalian Phenotype Ontology, MP_0010640))
BMAL1, CLOCK, PTGS1, TPH2 (abnormal circadian regulation of systemic arterial blood pressure; any anomaly in the process in which an organism modulates its blood pressure at different values with a regularity of approximately 24 hours (Mammalian Phenotype Ontology, MP_0011022))
CDKN2C (abnormal bronchioalveolar stem cell morphology; any structural anomaly of a respiratory stem cell found at the junction of the terminal (conductive) bronchiole and the respiratory bronchiole, which gives rise to alveolar cell types and Clara cells in response to lung injury (Mammalian Phenotype Ontology, MP_0010828))
TEAD4 (abnormal morula morphology; any structural anomaly of the globular solid mass of blastomeres formed by cleavage of a zygote that typically precedes the blastula, typically after the zygote has divided into 32 cells (Mammalian Phenotype Ontology, MP_0012058))
AEBP2, DOCK7, KIT, KITLG, MCOLN3, MITF (non-pigmented tail tip; lack of color at the end of the tail (Mammalian Phenotype Ontology, MP_0005175))
CD47, CDKN1A, GADD45A, THBS1, TP53 (decreased sensitivity to skin irradiation; decreased incidence of aberrant or damaged cells due to irradiation induced genotoxic damage (Mammalian Phenotype Ontology, MP_0001204))
FLT1 (abnormal hemangioblast number; deviation from the normal numbers of pluripotent precursor cells in the yolk sac that can give rise to mesenchymal cells including erythrocytes and endothelial cells; hemangioblasts are the progenitors that form the blood islands (Mammalian Phenotype Ontology, MP_0012716))
CBS (enlarged spinous cells; increased size of the immature keratinocytes of the spinous layer of the epidermis (Mammalian Phenotype Ontology, MP_0001237))
CD79A (increased transitional stage t3 b cell number; greater number of a type of a transitional stage B cell that expresses surface IgM and IgD, and CD62L; it is an anergic B cell that does not proliferate upon BCR signaling, is found in the spleen and lymph nodes, and has the phenotype surface IgM-positive, surface IgD-positive, CD21-positive, CD23-positive, and CD62L-positive (Mammalian Phenotype Ontology, MP_0010229))
LBR, MT-ND6, UCP2, VCP (abnormal mitochondrial proliferation; anomaly in the expansion rate of the cellular organelles responsible for energy production by division (Mammalian Phenotype Ontology, MP_0006037))
FUZ (multiple major aortopulmonary collateral arteries)
C8orf44-SGK3, ESR2, GFRA1, GFRA2 (accelerated hair follicle regression; earlier onset of catagen phase during the cyclic transformation of the hair follicle (Mammalian Phenotype Ontology, MP_0000392))
SEL1L, TLE3 (abnormal pancreatic alpha cell differentiation; atypical production of or inability to produce the cells of the pancreas that secrete glucagon, and/or accumulation of pancreatic alpha cell precursors (Mammalian Phenotype Ontology, MP_0009179))
AVPR1A (decreased circulating atrial natriuretic factor; less than the normal concentration of the peptide hormone in the blood that regulates the water-electrolyte balance and acts as a vasodilator (Mammalian Phenotype Ontology, MP_0005523))
FBN1, HOXA5, LOX, NKX2-1, NOS2 (abnormal respiratory bronchiole morphology; any structural anomaly of the smallest bronchioles, which connect the terminal bronchioles to alveolar ducts and have alveoli rising from their walls (Mammalian Phenotype Ontology, MP_0004389))
EN1, TFAP2A (absent oculomotor nerve; missing nerve of the extraocular muscles, iris and ciliary body (Mammalian Phenotype Ontology, MP_0001062))
CSF1, IGHMBP2, TBX1 (abnormal masseter muscle morphology; any structural anomaly of the masticatory muscle of posterior cheek with origin from the inferior border and medial surface of the zygomatic arch, with insertion into the lateral surface of the ramus of the mandible, with nerve supply from the masseteric nerve, and whose action closes the jaw during chewing (Mammalian Phenotype Ontology, MP_0004235))
ACD, CRHR1, MC2R, TBX19 (adrenal gland hypoplasia; Developmental hypoplasia of the adrenal glands. (Human Phenotype Ontology, HP_0000835))
HSF2 (brain ventricle stenosis; abnormal narrowing or constriction of one or more of the four communicating cavities within the brain that are continuous with the central canal of the spinal cord (Mammalian Phenotype Ontology, MP_0013228))
FBXO4 (increased myeloid sarcoma incidence)

Collection: MPO Gene-Phenotype Associations
